# Hs 936.T

Organism: Homo sapiens
Source: Enrichr library DepMap CRISPR GeneDependency CellLines 2023
Set type: genes whose CRISPR knockout reduces the fitness of a cancer cell line
Resource: https://depmap.org/

Genes (356):
CRTC2, TAF6L, MRPL40, TADA3, VPS8, ZNF236, GOT2, ACTR5, CRTC3, MAEA, TSEN34, KRTAP9-6, TFAP2A, MRPS27, IPPK, SDHB, NRAS, ELOF1, FCHO2, DNAJC13, PAXIP1, ITGB5, CEP55, HAPSTR1, SRM,
TECR, FANCM, RBM15, MRPL47, SACK1E, KATNB1, MIX23, CASC3, TFG, PNKP, PNISR, IMMT, DROSHA, OR7G1, CCDC12, ADAT2, CEND1, PDCL3, MED24, USP18, KAT7, CYP4F11, CD276, GMNN, LST1,
ARID1A, HMGN1, FASN, KPNA2, MANF, RARS2, RANBP1, SUZ12, MED10, NR2C2AP, NIPBL, NDE1, UBE2Q1, DPCD, GOLGA6L6, CUL2, SOX10, MRPS25, EPOP, ZNHIT1, DET1, VDAC2, FIS1, PAGR1, KRTAP4-9,
LIN54, SDHAF2, CCDC74B, PTBP1, GPI, POGZ, SULT1A1, NASP, YEATS2, MCMBP, SLC4A7, NDUFA13, THRAP3, PGPEP1, MAPK1, RUNX3, VTI1B, SETD1B, UBA6, SNRNP48, CXCL2, ASF1A, BAP1, BTAF1, CXXC1,
CNN2, DIDO1, RTRAF, COA5, RBSN, PPA2, TRAPPC2L, ASH2L, MATK, H3-3B, HSD17B10, PLEKHM1, CAMLG, TEX22, H3C4, DICER1, MZT2B, MICOS10, TADA1, TAF3, TTC14, CNOT4, SNAI2, SPIC, TYRO3,
ADAT3, ISCA1, ST3GAL1, ARPC2, DLST, SPTY2D1, FAM174C, OR4C46, GNPNAT1, MED15, ANKRD52, ZNF143, WDR26, DNAJB6, TSC2, MATR3, MRPL16, ZMYND8, GON4L, MED19, GFM1, ASNS, EIF5B, SLC16A1, ZNF273,
CENPF, DPY30, EMC1, TUBE1, NAA35, UBAP2L, NSMCE4A, MAPRE1, DDA1, CAND1, UFC1, ZNF468, ERCC6L, LRRC37A2, ZEB2, PMM2, EHMT2, DPH1, RNF38, MMGT1, POT1, MITF, TXNDC17, GOLT1B, ATMIN,
GET4, TRMT10C, ANKRD49, TKT, ITGAV, MALL, HNRNPA1L2, MTHFD1, VPS29, NFE2L1, PPP6C, IDH3A, TOX4, PIH1D1, ARNT, AIFM1, ICE2, MSL1, BRAP, NUDT16L1, SIGLEC11, MC1R, UBA5, GCSH, BSG,
C18ORF21, ADRM1, TUFM, RPRD1B, PTK2, CUTA, TNNT2, ENSA, AMY2A, SNRPA, OTUD5, ARHGAP11A, FBXO11, COP1, UGP2, UMPS, COA7, PCDHAC1, SOWAHC, FAM50A, POC1A, INTS15, NACA2, SYNCRIP, MDM2,
POLR1G, DAZAP1, ITPK1, OR4A5, IPO5, NAA38, CCNC, ZWILCH, KRT33A, PIAS1, TWNK, ATP6V0A1, KRABD5, VPS53, YTHDF2, BCORL1, PPCDC, ATIC, FBXO7, MED23, CBFB, PRDM10, IPO4, GOLGA6B, SOX9,
ATP5MGL, MED13, DOLK, SHOC2, COX10, KRAS, PBX4, AHCYL1, OR1D5, YBX3, ILK, HCCS, FERMT2, SDHA, CTDNEP1, GLS, COX6B1, SLC35A2, MRPL22, CNOT7, MED13L, KEAP1, BARD1, PXN, UGT3A2,
MAFF, TRMT6, TAF13, HIKESHI, HEMK2, AZIN1, H1-2, PSMG1, NSMCE2, GTSE1, BRAF, UBR5, LENG1, DUSP4, TRMT61A, UVRAG, PPM1G, WDR48, ELOA, MEAF6, PRAMEF14, ELMO2, HEATR3, CDH3, SFTA2,
CCNE1, METTL1, OR7G3, SAMD4A, CBX3, TRIM28, UBE2H, FPGS, FH, ARID4B, LSM12, MBTPS2, TAF5L, DRAP1, TPRKB, TIPRL, CSDE1, ERAL1, PFAS, INTS14, PRRC2A, BRPF1, TXNRD1, MKI67, GOLGA6D,
VEZF1, TACC3, MED7, ALG12, SVBP, RGPD4, SPAG5, ZFR, ARMC6, KGD4, INTS10, GOLGA8R, TEDC1, ATXN7L3, GART, SCG5, TBC1D10C, KLF16, VPS45, CACNG6, RAF1, MAP2K7, KNTC1, ATP5MG, LCMT1,
COG2, CHD8, EMC2, PPP2R2A, HSPA14, EP300
